Conjunctivitis
Homo sapiens, Harmonizome dataset DisGeNET Gene-Disease Associations

Conjunctivitis is a conjunctival disease described as a inflammation of the conjunctiva, the outermost layer of the eye and the inner surface of the eyelids, which is most commonly due to an allergic reaction or an infection (usually viral, but sometimes bacterial. Fungal infections are rare and occur mainly in people who use corticosteroid eye drops for a long time or have eye injuries involving vegetable matter. Newborns are particularly susceptible to eye infections, which they acquire from organisms in the mother's birth canal (neonatal conjunctivitis. (Human Disease Ontology, DOID_6195)

Link: https://www.disgenet.org/browser/0/1/0/C0009763
Set type: disease
Association: gene-disease associations curated from genetic association studies
Measurement: genetic association by data aggregation from genome-wide association and other genetic association studies

Genes (77):
STX16, GNAS, SOD3, RAG1, ERCC6, XPA, IFNGR1, PTAFR, MMP2, ERCC2, CD14, TNFRSF13C, XPC, IL4, TYR, SLC39A4, CD19, IL10, MBTPS2, ALB, STAT6, PIK3R1, SAMD9, ICOS, TP63,
CXCL8, IGF2BP1, POLH, LRRC8A, IMMP1L, MBL2, RAG2, USB1, PSMB4, TEK, CD79B, CCL17, PSMB9, HLA-B, FGFR2, GYPA, GJB6, DNASE1L3, IKZF1, NLRC4, BLNK, IL12B, ERF, FOXC2, CD79A,
PLG, UROS, WIPF1, COL7A1, WAS, FERMT1, MMP1, TNF, CR2, IMPA1, BTK, PLD3, DDB2, AOC3, IL13, HM13, LRBA, PSMB8, TNFRSF13B, IGLL1, BTD, NLRP3, TNFRSF1A, ALK, DKC1,
LGALS1, TCF3
